# MALIGNANT TUMOR OF URINARY BLADDER

Organism: Homo sapiens
Source: Enrichr library ClinVar 2025
Set type: genes associated with a disease
Resource: https://www.ncbi.nlm.nih.gov/clinvar/

Genes (17):
TSC1, ERCC2, TERT, MRE11, BRCA2, NRAS, FGFR3, PTEN, EGFR, TP53, HRAS, KDM6A, ATM, NF1, RB1, CDKN2A, BRCA1
